# GOMF_MRNA_REGULATORY_ELEMENT_BINDING_TRANSLATION_REPRESSOR_ACTIVITY

Organism: Mus musculus
Source: MSigDB 2026.2.Mm, GO molecular function

mRNA regulatory element binding translation repressor activity

Members (19):
- Cpeb4 (cytoplasmic polyadenylation element binding protein 4)
- Zfp36l2 (zinc finger protein 36, C3H type-like 2)
- Dhfr (dihydrofolate reductase)
- Paip2 (polyadenylate-binding protein-interacting protein 2)
- Rara (retinoic acid receptor, alpha)
- Purb (purine rich element binding protein B)
- Paip2b (poly(A) binding protein interacting protein 2B)
- Cpeb1 (cytoplasmic polyadenylation element binding protein 1)
- Pura (purine rich element binding protein A)
- Zfp36l1 (zinc finger protein 36, C3H type-like 1)
- Zfp36 (zinc finger protein 36)
- Ireb2 (iron responsive element binding protein 2)
- Shmt1 (serine hydroxymethyltransferase 1 (soluble))
- Tyms (thymidylate synthase)
- Zfp36l3 (zinc finger protein 36, C3H type-like 3)
- Gigyf2 (GRB10 interacting GYF protein 2)
- Cpeb3 (cytoplasmic polyadenylation element binding protein 3)
- Aco1 (aconitase 1)
- Cpeb2 (cytoplasmic polyadenylation element binding protein 2)

Exact source: GO:0000900
